# miR-1193-3p

Organism: Mus musculus
Source: TargetScan Mouse
Method: predicted from conserved seed matches in 3' UTRs; 8mer sites are usually the strongest, then 7mer-m8 and 7mer-A1

Predicted targets whose best site is 7mer-1a (30):
Klf4, Lrrn3, Dnajb14, Slc26a7, Eif4g2, Scd2, Ptpru, Map4, Nsun4, Kdm2a, Cdc6, Ptk2, P4ha1, Atg2a, Slc31a1, Ptpn11, Kras, Msn, Pdzd2, Sla2, Strbp, Scd1, Ppp2ca, Eml1, Ccnd2,
Rbms3, Tcp1, Ap4e1, Pik3cd, Vtcn1

Predicted targets whose best site is 7mer-m8 (191):
0610009L18Rik 2310057M21Rik Abhd2 Acbd4 Adamts5 Adgrg3 Ago2 Ankfn1 Ankrd52 Ap5m1 Aqp2 Arid1a Arpc4 B4galt5 Bbx Bcl7a Brat1 Brms1l C8b Ca15 Cacna1c Cacna2d1 Cacna2d4 Capn5 Cbx5
Ccdc120 Ccdc163 Ccdc85c Cdv3 Celf2 Chchd10 Col5a1 Cry2 Cxadr Cytip D430041D05Rik D930048N14Rik Dcaf10 Dclre1b Dcp2 Diras1 Dlgap4 Dll4 Dmbx1 Dmrta2 Dnajc6 Dnlz Efna5 Eny2 Epc2
Ezh1 Fam124b Fbxl16 Fbxo28 Fer1l6 Ferry3 Fgf14 Foxb1 Fxyd6 Fzd5 Gcc1 Gm10570 Gm4861 Gmfg Gpd1 Grpel2 Hapstr1 Hhip Hif3a Hip1 Hnrnpa3 Hoxa13 Hps5 Igf1 Ikzf4
Ildr2 Ing2 Insyn1 Kcnb1 Klhl3 Kpna3 Ldlrap1 Lhx1 Lyz2 Macir Mafg Map3k8 Mapk1ip1l Mapk9 Matr3 Mdm4 Mecom Mfsd6 Mink1 Mllt3 Mlxip Mme Mmp16 Mms19 Mrfap1
Mrpl48 Msl1 Msrb1 Naa50 Nabp1 Nav2 Ncor2 Nectin4 Neurl1b Nfe2l1 Nhlh1 Nhlh2 Nlgn3 Ntn3 Nxpe3 P4ha2 Pag1 Pak2 Pcdh17 Pcgf3 Pcsk5 Pdss2 Pgap1 Phactr4 Phex
Pla2g15 Pla2r1 Plekha6 Pofut1 Pou3f3 Prdm15 Prdm2 Prr16 Ptbp1 Ptpn1 Ptpn6 Ptpro Purb Rab5b Rad54l2 Raph1 Reps2 Rhbdl3 Rhob Rnd3 Rnf11 Rnf139 Rnf214 Rprd1b Rps26-ps1
Scn3a Sema4f Serpinb6a Sh3bp5 Shisal1 Slc24a4 Slco3a1 Smad4 Smarcc1 Spty2d1 Srcin1 Stk32a Stk40 Stum Stxbp1 Synpo Szrd1 Taf12 Taf9b Tcf12 Tenm3 Tfcp2l1 Tgoln1 Tmem121b Tmem44
Tmf1 Tnrc6b Trpc7 Ttc39c Unc80 Usp12 Usp15 Vezf1 Wasf2 Wdtc1 Wee1 Wnt9b Yy1 Zbtb16 Zeb2 Zfp341

Predicted targets whose best site is 8mer (62):
- Adig (adipogenin)
- Tas1r2 (taste receptor, type 1, member 2)
- Klf7 (Kruppel-like transcription factor 7 (ubiquitous))
- A830031A19Rik (RIKEN cDNA A830031A19 gene)
- Clcn3 (chloride channel, voltage-sensitive 3)
- Ube2k (ubiquitin-conjugating enzyme E2K)
- Bcap31 (B cell receptor associated protein 31)
- Kcnq1 (potassium voltage-gated channel, subfamily Q, member 1)
- Mettl16 (methyltransferase 16, N6-methyladenosine)
- Cep170 (centrosomal protein 170)
- Tbc1d16 (TBC1 domain family, member 16)
- Myt1l (myelin transcription factor 1-like)
- Alox8 (arachidonate 8-lipoxygenase)
- Grm1 (glutamate receptor, metabotropic 1)
- Klf9 (Kruppel-like transcription factor 9)
- Nr1d2 (nuclear receptor subfamily 1, group D, member 2)
- Serpina7 (serine (or cysteine) peptidase inhibitor, clade A (alpha-1 antiproteinase, antitrypsin), member 7)
- Hs1bp3 (HCLS1 binding protein 3)
- Nkx2-1 (NK2 homeobox 1)
- Med8 (mediator complex subunit 8)
- Alg9 (ALG9 alpha-1,2-mannosyltransferase)
- Slc29a4 (solute carrier family 29 (nucleoside transporters), member 4)
- Sema3b (sema domain, immunoglobulin domain (Ig), short basic domain, secreted, (semaphorin) 3B)
- C4b (complement C4B)
- Lin7c (lin-7 homolog C, crumbs cell polarity complex component)
- Cdc37l1 (cell division cycle 37-like 1)
- Nptn (neuroplastin)
- Ptma (prothymosin alpha)
- Adam19 (ADAM metallopeptidase domain 19)
- Znhit6 (zinc finger, HIT type 6)
- Cask (calcium/calmodulin dependent serine protein kinase)
- Ptch1 (patched 1)
- Nfatc1 (nuclear factor of activated T cells, cytoplasmic, calcineurin dependent 1)
- Ube2w (ubiquitin-conjugating enzyme E2W (putative))
- Ndufa7 (NADH:ubiquinone oxidoreductase subunit A7)
- Nova1 (NOVA alternative splicing regulator 1)
- Bub1 (BUB1, mitotic checkpoint serine/threonine kinase)
- Cacnb3 (calcium channel, voltage-dependent, beta 3 subunit)
- Prkacb (protein kinase, cAMP dependent, catalytic, beta)
- Nova2 (NOVA alternative splicing regulator 2)
- Ift25 (intraflagellar transport 25)
- Zzef1 (zinc finger, ZZ-type with EF hand domain 1)
- Wnt7b (WNT family member 7B)
- Crispld2 (cysteine-rich secretory protein LCCL domain containing 2)
- Plpp7 (phospholipid phosphatase 7 (inactive))
- Edem3 (ER degradation enhancer, mannosidase alpha-like 3)
- Ybx3 (Y box protein 3)
- Fgf18 (fibroblast growth factor 18)
- Gatad2a (GATA zinc finger domain containing 2A)
- Cd200 (CD200 molecule)
- Ccdc134 (coiled-coil domain containing 134)
- Ddit4l (DNA-damage-inducible transcript 4-like)
- Nsa2 (NSA2 ribosome biogenesis homolog)
- Tpd52 (tumor protein D52)
- Zswim9 (zinc finger SWIM-type containing 9)
- Sv2b (synaptic vesicle glycoprotein 2b)
- Pign (phosphatidylinositol glycan anchor biosynthesis, class N)
- Mtf2 (metal response element binding transcription factor 2)
- A730061H03Rik (RIKEN cDNA A730061H03 gene)
- Nln (neurolysin (metallopeptidase M3 family))
- Luc7l3 (LUC7-like 3 (S. cerevisiae))
- Gal3st2c (galactose-3-O-sulfotransferase 2C)
